Structure: cortical renal tubule of capillary loop nephron group
Species: Mus musculus
Database: Alliance of Genome Resources curated wild-type expression
Identifier: EMAPA:31571
Parent terms: part of cortical renal tubule
Child terms with annotated genes: renal connecting tubule of capillary loop nephron (13); anlage of loop of Henle of cortical renal tubule (228); early distal tubule of capillary loop nephron (38); early proximal tubule of capillary loop nephron (41)
Aspect: anatomical structure

Genes expressed here (93):
- Greb1 (gene regulated by estrogen in breast cancer protein): (TS23, RNA in situ)
- Etv4 (ets variant 4): (TS23, RNA in situ)
- Cyp1b1 (cytochrome P450, family 1, subfamily b, polypeptide 1): (TS23, RNA in situ)
- Ltbp1 (latent transforming growth factor beta binding protein 1): (TS23, RNA in situ)
- Id2 (inhibitor of DNA binding 2): (TS23, RNA in situ)
- Slc32a1 (solute carrier family 32 (GABA vesicular transporter), member 1): (TS23, RNA in situ)
- Tpi1 (triosephosphate isomerase 1): (TS26, RNA in situ)
- Pax8 (paired box 8): (TS23, RNA in situ)
- Ace2 (angiotensin converting enzyme 2): (TS26, RNA in situ)
- Dld (dihydrolipoamide dehydrogenase): (TS26, RNA in situ)
- Sigirr (single immunoglobulin and toll-interleukin 1 receptor (TIR) domain): (TS23, RNA in situ)
- Tesc (tescalcin): (TS23, RNA in situ)
- Gpr176 (G protein-coupled receptor 176): (TS23, RNA in situ)
- Acaa1b (acetyl-Coenzyme A acyltransferase 1B): (TS23, RNA in situ)
- Susd2 (sushi domain containing 2): (TS23, RNA in situ)
- S100g (S100 calcium binding protein G): (TS23, RNA in situ); (TS27, RNA in situ)
- Ca2 (carbonic anhydrase 2): (TS26, RNA in situ)
- Gpx6 (glutathione peroxidase 6): (TS26, RNA in situ)
- 0610005C13Rik (RIKEN cDNA 0610005C13 gene): (TS23, RNA in situ); (TS25, RNA in situ)
- Igsf5 (immunoglobulin superfamily, member 5): (TS26, RNA in situ)
- Cpb2 (carboxypeptidase B2): (TS23, RNA in situ)
- Dkk1 (dickkopf WNT signaling pathway inhibitor 1): (TS23, RNA in situ)
- Cbln4 (cerebellin 4 precursor protein): (TS23, RNA in situ)
- Aadac (arylacetamide deacetylase): (TS23, RNA in situ)
- Ptch1 (patched 1): (TS27, RNA in situ)
- Hnf1b (HNF1 homeobox B): (TS23, RNA in situ)
- Irx1 (Iroquois homeobox 1): (TS23, RNA in situ)
- Slc12a8 (solute carrier family 12 (potassium/chloride transporters), member 8): (TS26, RNA in situ)
- Myc (Myc proto-oncogene, bHLH transcription factor): (TS23, RNA in situ)
- Sox9 (SRY (sex determining region Y)-box 9): (TS27, RNA in situ); (TS23, RNA in situ)
- Dab2 (disabled 2, mitogen-responsive phosphoprotein): (TS26, RNA in situ)
- Bsnd (barttin CLCNK type accessory beta subunit): (TS26, RNA in situ)
- P3h2 (prolyl 3-hydroxylase 2): (TS26, RNA in situ)
- Glud1 (glutamate dehydrogenase 1): (TS26, RNA in situ)
- Sall1 (spalt like transcription factor 1): (TS23, RNA in situ)
- Cdh6 (cadherin 6): (TS23, RNA in situ)
- Ttr (transthyretin): (TS26, RNA in situ)
- S1pr3 (sphingosine-1-phosphate receptor 3): (TS23, RNA in situ)
- Clcn5 (chloride channel, voltage-sensitive 5): (TS26, RNA in situ)
- Apom (apolipoprotein M): (TS23, RNA in situ)
- Mxi1 (MAX interactor 1, dimerization protein): (TS23, RNA in situ)
- Dusp6 (dual specificity phosphatase 6): (TS23, RNA in situ)
- Slc6a13 (solute carrier family 6 (neurotransmitter transporter, GABA), member 13): (TS23, RNA in situ)
- Lrp2 (low density lipoprotein receptor-related protein 2): (TS26, RNA in situ)
- Hnf4a (hepatic nuclear factor 4, alpha): (TS23, RNA in situ)
- Ppm1l (protein phosphatase 1 (formerly 2C)-like): (TS26, RNA in situ)
- Gpd1 (glycerol-3-phosphate dehydrogenase 1 (soluble)): (TS23, RNA in situ)
- Gss (glutathione synthetase): (TS26, RNA in situ)
- Osr2 (odd-skipped related 2): (TS23, RNA in situ)
- Wfdc2 (WAP four-disulfide core domain 2): (TS23, RNA in situ)
- Unc5cl (unc-5 family C-terminal like): (TS23, RNA in situ)
- Slc16a12 (solute carrier family 16 (monocarboxylic acid transporters), member 12): (TS26, RNA in situ)
- Emx2 (empty spiracles homeobox 2): (TS23, RNA in situ)
- Cldn8 (claudin 8): (TS23, RNA in situ)
- Pdha1 (pyruvate dehydrogenase E1 alpha 1): (TS26, RNA in situ)
- Pou3f3 (POU domain, class 3, transcription factor 3): (TS23, RNA in situ)
- Slc41a2 (solute carrier family 41, member 2): (TS26, RNA in situ)
- Lamb1 (laminin B1): (TS26, RNA in situ)
- Slc47a1 (solute carrier family 47, member 1): (TS26, RNA in situ)
- Aldh4a1 (aldehyde dehydrogenase 4 family, member A1): (TS26, RNA in situ)
- Susd3 (sushi domain containing 3): (TS23, RNA in situ)
- Aldob (aldolase B, fructose-bisphosphate): (TS26, RNA in situ)
- Me3 (malic enzyme 3, NADP(+)-dependent, mitochondrial): (TS23, RNA in situ)
- Tfap2b (transcription factor AP-2 beta): (TS23, RNA in situ)
- Sema3c (sema domain, immunoglobulin domain (Ig), short basic domain, secreted, (semaphorin) 3C): (TS26, RNA in situ)
- Ano1 (anoctamin 1, calcium activated chloride channel): (TS23, RNA in situ)
- Slc52a3 (solute carrier protein family 52, member 3): (TS23, RNA in situ)
- Ccnd1 (cyclin D1): (TS23, RNA in situ)
- Lama1 (laminin, alpha 1): (TS26, RNA in situ)
- Gm3134 (predicted gene 3134): (TS23, RNA in situ)
- Aldh1a2 (aldehyde dehydrogenase family 1, subfamily A2): (TS26, RNA in situ)
- Sim1 (single-minded family bHLH transcription factor 1): (TS26, RNA in situ)
- Cideb (cell death-inducing DNA fragmentation factor, alpha subunit-like effector B): (TS23, RNA in situ)
- Cgref1 (cell growth regulator with EF hand domain 1): (TS23, RNA in situ)
- Aqp11 (aquaporin 11): (TS23, RNA in situ)
- Ttc36 (tetratricopeptide repeat domain 36): (TS23, RNA in situ)
- Jag1 (jagged 1): (TS23, RNA in situ)
- Glyctk (glycerate kinase): (TS23, RNA in situ)
- Sema5a (sema domain, seven thrombospondin repeats (type 1 and type 1-like), transmembrane domain (TM) and short cytoplasmic domain, (semaphorin) 5A): (TS23, RNA in situ)
- Lhx1 (LIM homeobox protein 1): (TS25, RNA in situ); (TS23, RNA in situ); 1 more
- Ccdc86 (coiled-coil domain containing 86): (TS23, RNA in situ)
- Esrra (estrogen related receptor, alpha): (TS23, RNA in situ)
- Fxyd2 (FXYD domain-containing ion transport regulator 2): (TS26, RNA in situ)
- Dll1 (delta like canonical Notch ligand 1): (TS27, RNA in situ); (TS23, RNA in situ)
- Hoxa10 (homeobox A10): (TS23, RNA in situ)
- Cdh1 (cadherin 1): (TS26, RNA in situ)
- Pipox (pipecolic acid oxidase): (TS23, RNA in situ)
- Casp4 (caspase 4, apoptosis-related cysteine peptidase): (TS23, RNA in situ)
- Elavl1 (ELAV like RNA binding protein 1): (TS23, RNA in situ)
- Lamc1 (laminin, gamma 1): (TS26, RNA in situ)
- Myo15b (myosin XVB): (TS23, RNA in situ)
- Sult1d1 (sulfotransferase family 1D, member 1): (TS23, RNA in situ)
- Baz2a (bromodomain adjacent to zinc finger domain, 2A): (TS23, RNA in situ)

Further genes annotated to more specific terms (149):
- Aadat (aminoadipate aminotransferase)
- Acaa2 (acetyl-CoA acyltransferase 2)
- Acadm (acyl-Coenzyme A dehydrogenase, medium chain)
- Acat2 (acetyl-Coenzyme A acetyltransferase 2)
- Adamts16 (ADAM metallopeptidase with thrombospondin type 1 motif 16)
- Adamts5 (ADAM metallopeptidase with thrombospondin type 1 motif 5)
- Adgra3 (adhesion G protein-coupled receptor A3)
- Adk (adenosine kinase)
- Afm (afamin)
- Afp (alpha fetoprotein)
- Akr1c6 (aldo-keto reductase family 1, member C6)
- Aktip (AKT interacting protein)
- Aldh9a1 (aldehyde dehydrogenase 9, subfamily A1)
- Aldoa (aldolase A, fructose-bisphosphate)
- Anpep (alanyl aminopeptidase, membrane)
- App (amyloid beta precursor protein)
- Aqp1 (aquaporin 1)
- Arf6 (ARF GTPase 6)
- Arhgap24 (Rho GTPase activating protein 24)
- Atp1b1 (ATPase, Na+/K+ transporting, beta 1 polypeptide)
- Ca4 (carbonic anhydrase 4)
- Ccdc198 (coiled-coil domain containing 198)
- Clcnka (chloride channel, voltage-sensitive Ka)
- Clcnkb (chloride channel, voltage-sensitive Kb)
- Cldn1 (claudin 1)
- Cldn10 (claudin 10)
- Cldn19 (claudin 19)
- Cldn2 (claudin 2)
- Cldn6 (claudin 6)
- Clrn3 (clarin 3)
- Cpt1a (carnitine palmitoyltransferase 1a, liver)
- Ctnnd1 (catenin delta 1)
- Ctsb (cathepsin B)
- Cycs (cytochrome c, somatic)
- Dcdc2a (doublecortin domain containing 2a)
- Dlst (dihydrolipoamide S-succinyltransferase)
- Enpp2 (ectonucleotide pyrophosphatase/phosphodiesterase 2)
- Eps8 (EGFR pathway substrate 8)
- Eps8l2 (EPS8-like 2)
- Extl3 (exostosin-like glycosyltransferase 3)
- Ezr (ezrin)
- Fabp3 (fatty acid binding protein 3, muscle and heart)
- Fggy (FGGY carbohydrate kinase domain containing)
- Folr1 (folate receptor alpha)
- Gcsh (glycine cleavage system protein H (aminomethyl carrier))
- Glul (glutamate-ammonia ligase)
- Gm2a (GM2 ganglioside activator protein)
- Got2 (glutamatic-oxaloacetic transaminase 2, mitochondrial)
- Gpc3 (glypican 3)
- Gpi1 (glucose-6-phosphate isomerase 1)
- Gprc5c (G protein-coupled receptor, family C, group 5, member C)
- Gsr (glutathione reductase)
- Gsta4 (glutathione S-transferase, alpha 4)
- Hdc (histidine decarboxylase)
- Heyl (hairy/enhancer-of-split related with YRPW motif-like)
- Hipk2 (homeodomain interacting protein kinase 2)
- Hmga1 (high mobility group AT-hook 1)
- Hmga1b (high mobility group AT-hook 1B)
- Hoxa13 (homeobox A13)
- Hsd3b5 (hydroxy-delta-5-steroid dehydrogenase, 3 beta- and steroid delta-isomerase 5)
- Id4 (inhibitor of DNA binding 4)
- Idh1 (isocitrate dehydrogenase 1 (NADP+), soluble)
- Idh3a (isocitrate dehydrogenase 3 (NAD+) alpha)
- Irx2 (Iroquois homeobox 2)
- Irx3 (Iroquois related homeobox 3)
- Kank1 (KN motif and ankyrin repeat domains 1)
- Kcnj1 (potassium inwardly-rectifying channel, subfamily J, member 1)
- Kcnj16 (potassium inwardly-rectifying channel, subfamily J, member 16)
- Krt7 (keratin 7)
- Ldha (lactate dehydrogenase A)
- Lig1 (ligase I, DNA, ATP-dependent)
- Ly6a (lymphocyte antigen 6 family member A)
- Mdh1 (malate dehydrogenase 1, NAD (soluble))
- Mecom (MDS1 and EVI1 complex locus)
- Mif (macrophage migration inhibitory factor (glycosylation-inhibiting factor))
- Mt1 (metallothionein 1)
- Negr1 (neuronal growth regulator 1)
- Nr1h4 (nuclear receptor subfamily 1, group H, member 4)
- Nudt19 (nudix hydrolase 19)
- Pamr1 (peptidase domain containing associated with muscle regeneration 1)
- Papss2 (3'-phosphoadenosine 5'-phosphosulfate synthase 2)
- Pcbd1 (pterin 4 alpha carbinolamine dehydratase/dimerization cofactor of hepatocyte nuclear factor 1 alpha (TCF1) 1)
- Pcsk9 (proprotein convertase subtilisin/kexin type 9)
- Plau (plasminogen activator, urokinase)
- Por (cytochrome p450 oxidoreductase)
- Prdx1 (peroxiredoxin 1)
- Pter (phosphotriesterase related)
- Rbm47 (RNA binding motif protein 47)
- Rcc1 (regulator of chromosome condensation 1)
- Rela (Rela proto-oncogene, NFKB subunit)
- Retreg1 (reticulophagy regulator 1)
- Satb2 (special AT-rich sequence binding protein 2)
- Sdhd (succinate dehydrogenase complex, subunit D, integral membrane protein)
- Serpina1c (serine (or cysteine) peptidase inhibitor, clade A, member 1C)
- Slc12a1 (solute carrier family 12, member 1)
- Slc13a1 (solute carrier family 13 (sodium/sulfate symporters), member 1)
- Slc13a3 (solute carrier family 13 (sodium-dependent dicarboxylate transporter), member 3)
- Slc14a2 (solute carrier family 14 (urea transporter), member 2)
- Slc16a7 (solute carrier family 16 (monocarboxylic acid transporters), member 7)
- Slc18a1 (solute carrier family 18 (vesicular monoamine), member 1)
- Slc19a1 (solute carrier family 19 (folate transporter), member 1)
- Slc22a1 (solute carrier family 22 (organic cation transporter), member 1)
- Slc22a12 (solute carrier family 22 (organic anion/cation transporter), member 12)
- Slc22a13 (solute carrier family 22 (organic cation transporter), member 13)
- Slc22a19 (solute carrier family 22 (organic anion transporter), member 19)
- Slc22a2 (solute carrier family 22 (organic cation transporter), member 2)
- Slc25a3 (solute carrier family 25 (mitochondrial carrier, phosphate carrier), member 3)
- Slc25a30 (solute carrier family 25, member 30)
- Slc25a5 (solute carrier family 25 (mitochondrial carrier, adenine nucleotide translocator), member 5)
- Slc27a2 (solute carrier family 27 (fatty acid transporter), member 2)
- Slc2a2 (solute carrier family 2 (facilitated glucose transporter), member 2)
- Slc33a1 (solute carrier family 33 (acetyl-CoA transporter), member 1)
- Slc34a1 (solute carrier family 34 (sodium phosphate), member 1)
- Slc35b1 (solute carrier family 35, member B1)
- Slc38a3 (solute carrier family 38, member 3)
- Slc39a8 (solute carrier family 39 (metal ion transporter), member 8)
- Slc3a1 (solute carrier family 3, member 1)
- Slc43a2 (solute carrier family 43, member 2)
- Slc4a11 (solute carrier family 4, sodium bicarbonate transporter-like, member 11)
- Slc4a4 (solute carrier family 4 (anion exchanger), member 4)
- Slc5a1 (solute carrier family 5 (sodium/glucose cotransporter), member 1)
- Slc5a3 (solute carrier family 5 (inositol transporters), member 3)
- Slc6a15 (solute carrier family 6 (neurotransmitter transporter), member 15)
- Slc6a18 (solute carrier family 6 (neurotransmitter transporter), member 18)
- Slc6a20b (solute carrier family 6 (neurotransmitter transporter), member 20B)
- Slc7a13 (solute carrier family 7, (cationic amino acid transporter, y+ system) member 13)
- Slc7a9 (solute carrier family 7 (cationic amino acid transporter, y+ system), member 9)
- Slc9a2 (solute carrier family 9 (sodium/hydrogen exchanger), member 2)
- Slc9a3 (solute carrier family 9 (sodium/hydrogen exchanger), member 3)
- Slco1a6 (solute carrier organic anion transporter family, member 1a6)
- Sorl1 (sortilin-related receptor, LDLR class A repeats-containing)
- Sort1 (sortilin 1)
- Sostdc1 (sclerostin domain containing 1)
- Spp1 (secreted phosphoprotein 1)
- Steap2 (six transmembrane epithelial antigen of prostate 2)
- Syne4 (spectrin repeat containing, nuclear envelope family member 4)
- Tes (testin LIM domain protein)
- Tinag (tubulointerstitial nephritis antigen)
- Tmem176a (transmembrane protein 176A)
- Tnnc1 (troponin C, cardiac/slow skeletal)
- Trmt10c (tRNA methyltransferase 10C, mitochondrial RNase P subunit)
- Ube4b (ubiquitination factor E4B)
- Ugt1a6b (UDP glucuronosyltransferase 1 family, polypeptide A6B)
- Ugt2b34 (UDP glucuronosyltransferase 2 family, polypeptide B34)
- Uqcrc1 (ubiquinol-cytochrome c reductase core protein 1)
- Vil1 (villin 1)
- Wscd1 (WSC domain containing 1)
- Zbtb7a (zinc finger and BTB domain containing 7a)
- Zfp7 (zinc finger protein 7)
